Organism: Pseudomonas aeruginosa PAO1
Source: Gene Ontology annotations
Aspect: cellular component
Evidence codes: IEA electronic annotation

Genes annotated directly (1):
- PA0638 (bacteriophage protein): located in, IEA

Further genes annotated to more specific terms (2):
- PA1510 (hypothetical protein)
- pilA (type 4 fimbrial protein PilA)

GO term: host cell cytoplasm
The cytoplasm of a host cell.
Identifier: GO:0030430
Parent terms: is a host intracellular part
Child terms with annotated genes: host cell cytoplasm part (2)
